Organism: Homo sapiens
Source: miEAA, miRPathDB GO Biological process mature

microRNAs (4):
hsa-miR-128-2-5p hsa-miR-128-1-5p hsa-miR-223-3p hsa-miR-376c-3p

microRNA set: negative regulation of cell projection organization
